# Decreased beta-galactosidase activity

Organism: Homo sapiens
Source: Human Phenotype Ontology gene annotations

Abnormally decreased rate of beta-galactosidase activity. Beta-galactosidase activity can be measured in leukocyte, fibroblast, or plasma.

Genes with this phenotype in their diseases (2):
- CTSA (cathepsin A): galactosialidosis (OMIM:256540)
- GLB1 (galactosidase beta 1): mucopolysaccharidosis type 4B (OMIM:253010); GM1 gangliosidosis type 3 (OMIM:230650, 3/3); GM1 gangliosidosis type 1 (OMIM:230500); 2 more

Genes in whose patients this phenotype was looked for and not seen (1):
- GALE (UDP-galactose-4-epimerase): galactose epimerase deficiency (OMIM:230350, 0/1)

Identifier: HP:0008166
Synonyms: Beta-galactosidase deficiency in fibroblasts and white blood cells; Beta-galactosidase-1 deficiency; Decreased beta galactosidase activity
Parent terms: is a Abnormal galactosidase enyzme activity
